Organism: Xenopus laevis
Source: Alliance of Genome Resources disease annotations
Evidence codes: IEA electronic annotation

Associated genes (72):
- pten.L (phosphatase and tensin homolog L homeolog): marker via orthology, IEA based on PTEN (Hsa)
- marcks.S (myristoylated alanine-rich protein kinase C substrate S homeolog): marker via orthology, IEA based on MARCKS (Hsa)
- arrb1.L (arrestin beta 1 L homeolog): marker via orthology, IEA based on ARRB1 (Hsa)
- il10.L (interleukin 10 L homeolog): implicated via orthology, IEA based on IL10 (Hsa)
- bdnf.S (brain-derived neurotrophic factor S homeolog): marker via orthology, IEA based on BDNF (Hsa)
- chrm2.S (cholinergic receptor, muscarinic 2 S homeolog): marker via orthology, IEA based on CHRM2 (Hsa)
- marcks.L (myristoylated alanine-rich protein kinase C substrate L homeolog): marker via orthology, IEA based on MARCKS (Hsa)
- cadm1.L (cell adhesion molecule 1 L homeolog): marker via orthology, IEA based on CADM1 (Hsa)
- pten.S (phosphatase and tensin homolog S homeolog): marker via orthology, IEA based on PTEN (Hsa)
- gata1.S (GATA binding protein 1 S homeolog): marker via orthology, IEA based on GATA1 (Hsa)
- foxp2.L (forkhead box P2 L homeolog): implicated via orthology, IEA based on FOXP2 (Hsa)
- hspa1a.L (heat shock protein family A (Hsp70) member 1A L homeolog): implicated via orthology, IEA based on HSPA1A (Hsa)
- il10.S (interleukin 10 S homeolog): implicated via orthology, IEA based on IL10 (Hsa)
- syn1.L (synapsin I L homeolog): marker via orthology, IEA based on SYN1 (Hsa)
- htr1b.L (5-hydroxytryptamine (serotonin) receptor 1B, G protein-coupled L homeolog): implicated via orthology, IEA based on HTR1B (Hsa)
- slc6a4.L (solute carrier family 6 (neurotransmitter transporter), member 4 L homeolog): implicated via orthology, IEA based on SLC6A4 (Hsa)
- dusp1.S (dual specificity phosphatase 1 S homeolog): marker via orthology, IEA based on DUSP1 (Hsa)
- raph1.S (Ras association (RalGDS/AF-6) and pleckstrin homology domains 1 S homeolog): marker via orthology, IEA based on RAPH1 (Hsa)
- tph2.L (tryptophan hydroxylase 2 L homeolog): implicated via orthology, IEA based on TPH2 (Hsa)
- psme1.S (proteasome activator subunit 1 S homeolog): marker via orthology, IEA based on PSME1 (Hsa)
- dgka.S (diacylglycerol kinase alpha S homeolog): marker via orthology, IEA based on DGKA (Hsa)
- ctnnd2.L (catenin delta 2 L homeolog): implicated via orthology, IEA based on CTNND2 (Hsa)
- il6.S (interleukin 6 S homeolog): implicated via orthology, IEA based on IL6 (Hsa)
- hspa1l.S (heat shock protein family A (Hsp70) member 1 like S homeolog): implicated via orthology, IEA based on HSPA1L (Hsa)
- slc5a7.L (solute carrier family 5 (sodium/choline cotransporter), member 7 L homeolog): marker via orthology, IEA based on SLC5A7 (Hsa)
- raph1.L (Ras association (RalGDS/AF-6) and pleckstrin homology domains 1 L homeolog): marker via orthology, IEA based on RAPH1 (Hsa)
- atosb.S (atos homolog B S homeolog): marker via orthology, IEA based on ATOSB (Hsa)
- slc6a4.S (solute carrier family 6 (neurotransmitter transporter), member 4 S homeolog): implicated via orthology, IEA based on SLC6A4 (Hsa)
- psme1.L (proteasome activator subunit 1 L homeolog): marker via orthology, IEA based on PSME1 (Hsa)
- mc1r.S (melanocortin 1 receptor S homeolog): implicated via orthology, IEA based on MC1R (Hsa)
- nr3c1.L (nuclear receptor subfamily 3 group C member 1 L homeolog): implicated via orthology, IEA based on NR3C1 (Hsa)
- dgka.L (diacylglycerol kinase alpha L homeolog): marker via orthology, IEA based on DGKA (Hsa)
- tph2.S (tryptophan hydroxylase 2 S homeolog): implicated via orthology, IEA based on TPH2 (Hsa)
- chrnb3.S (cholinergic receptor, nicotinic beta 3 S homeolog): marker via orthology, IEA based on CHRNB3 (Hsa)
- cyp2d6.S (ytochrome P450 family 2 subfamily D member 6 S homeolog): implicated via orthology, IEA based on CYP2D6 (Hsa)
- hspa1a.S (heat shock protein family A (Hsp70) member 1A S homeolog): implicated via orthology, IEA based on HSPA1A (Hsa)
- il6.L (interleukin 6 L homeolog): implicated via orthology, IEA based on IL6 (Hsa)
- htr2a.S (5-hydroxytryptamine (serotonin) receptor 2A, G protein-coupled S homeolog): implicated via orthology, IEA based on HTR2A (Hsa)
- slc6a4l.L (solute carrier family 6 (neurotransmitter transporter), member 4 like L homeolog): implicated via orthology, IEA based on SLC6A4 (Hsa)
- slc6a4l.S (solute carrier family 6 (neurotransmitter transporter), member 4 like S homeolog): implicated via orthology, IEA based on SLC6A4 (Hsa)
- bdnf.L (brain-derived neurotrophic factor L homeolog): marker via orthology, IEA based on BDNF (Hsa)
- foxp2.S (forkhead box P2 S homeolog): implicated via orthology, IEA based on FOXP2 (Hsa)
- htr1b.S (5-hydroxytryptamine (serotonin) receptor 1B, G protein-coupled S homeolog): implicated via orthology, IEA based on HTR1B (Hsa)
- eif4b.L (eukaryotic translation initiation factor 4B L homeolog): marker via orthology, IEA based on EIF4B (Hsa)
- nr3c1.S (nuclear receptor subfamily 3 group C member 1 S homeolog): implicated via orthology, IEA based on NR3C1 (Hsa)
- pawr.L (PRKC, apoptosis, WT1, regulator L homeolog): marker via orthology, IEA based on PAWR (Hsa)
- gata1.L (GATA binding protein 1 L homeolog): marker via orthology, IEA based on GATA1 (Hsa)
- cntnap2.L (contactin associated protein 2 L homeolog): implicated via orthology, IEA based on CNTNAP2 (Hsa)
- cntnap2.S (contactin associated protein 2 S homeolog): implicated via orthology, IEA based on CNTNAP2 (Hsa)
- calm2.L (calmodulin 2 (phosphorylase kinase, delta) homeolog L): marker via orthology, IEA based on CALM2 (Hsa)
- ntrk2.L (neurotrophic receptor tyrosine kinase 2 L homeolog): implicated via orthology, IEA based on NTRK2 (Hsa)
- med12.L (mediator complex subunit 12 L homeolog): implicated via orthology, IEA based on MED12 (Hsa)
- tent5a.L (terminal nucleotidyltransferase 5A L homeolog): marker via orthology, IEA based on TENT5A (Hsa)
- htr2a.L (5-hydroxytryptamine (serotonin) receptor 2A, G protein-coupled L homeolog): implicated via orthology, IEA based on HTR2A (Hsa)
- npy2rl.S (neuropeptide Y receptor Y2 like S homeolog): implicated via orthology, IEA based on NPY2R (Hsa)
- npy2r.S (neuropeptide Y receptor Y2 S homeolog): implicated via orthology, IEA based on NPY2R (Hsa)
- mc1r.L (melanocortin 1 receptor L homeolog): implicated via orthology, IEA based on MC1R (Hsa)
- ntrk2.S (neurotrophic receptor tyrosine kinase 2 S homeolog): implicated via orthology, IEA based on NTRK2 (Hsa)
- dusp1.L (dual specificity phosphatase 1 L homeolog): marker via orthology, IEA based on DUSP1 (Hsa)
- npy2r.L (neuropeptide Y receptor Y2 L homeolog): implicated via orthology, IEA based on NPY2R (Hsa)
- atosb.L (fatos homolog B L homeolog): marker via orthology, IEA based on ATOSB (Hsa)
- arrb1.S (arrestin beta 1 S homeolog): marker via orthology, IEA based on ARRB1 (Hsa)
- calm2.S (calmodulin 2 (phosphorylase kinase, delta) homeolog S): marker via orthology, IEA based on CALM2 (Hsa)
- pawr.S (PRKC, apoptosis, WT1, regulator S homeolog): marker via orthology, IEA based on PAWR (Hsa)
- chrnb3.L (cholinergic receptor, nicotinic beta 3 L homeolog): marker via orthology, IEA based on CHRNB3 (Hsa)
- eif4b.S (eukaryotic translation initiation factor 4B S homeolog): marker via orthology, IEA based on EIF4B (Hsa)
- tent5a.S (terminal nucleotidyltransferase 5A S homeolog): marker via orthology, IEA based on TENT5A (Hsa)
- cadm1.S (cell adhesion molecule 1 S homeolog): marker via orthology, IEA based on CADM1 (Hsa)
- slc5a7.S (solute carrier family 5 (sodium/choline cotransporter), member 7 S homeolog): marker via orthology, IEA based on SLC5A7 (Hsa)
- syn1.S (synapsin I S homeolog): marker via orthology, IEA based on SYN1 (Hsa)
- chrm2.L (cholinergic receptor, muscarinic 2 L homeolog): marker via orthology, IEA based on CHRM2 (Hsa)
- tlr7.L (toll like receptor 7 L homeolog): marker via orthology, IEA based on TLR7 (Hsa)

Further genes annotated to more specific terms (2):
adcy7.L, tph1.L

Disease: major depressive disorder
A depressive disorder that is characterized by at least two weeks of loss of interest or pleasure in normally enjoyable activities or depressed mood along with additional cognitive or somatic impairments such as appetite or weight changes, sleep difficulties, psychomotor agitation or retardation, fatigue or loss of energy, diminished ability to think or concentrate, feelings of worthlessness or excessive guilt, and suicidality.
Identifier: DOID:1470
Synonyms: involutional depression; involutional melancholia; involutional paraphrenia; involutional paraphrenias; involutional psychoses; involutional psychosis
Parent terms: is a depressive disorder
Child terms with annotated genes: melancholic depression (2)
